Gene list: PMC3145766-pone.0022856.s007.xlsx-Down-reg-overrep-bp-BINGO-Unnamed 76
Species: Homo sapiens
Database: Enrichr library Rummagene signatures
Study: PMC3145766
Set type: gene sets mined from supplementary tables of open-access papers
Resource: https://rummagene.com/

Labelled down (10):
CDCP1 CENPE DELE1 HPN MERTK PSMA3 RPS6 SUPT16H TMEM109 USP13
